Organism: Homo sapiens
Source: Enrichr library Rare Diseases AutoRIF ARCHS4 Predictions
Set type: genes associated with a disease
Resource: https://amp.pharm.mssm.edu/geneshot/

Genes (200):
ABCD1 ABHD12 ABR ACP2 ACP5 AGPAT3 AMPD3 ANXA11 APLP2 APOC1 APOE ARAP1 ARHGAP31 ARHGEF10L ARHGEF11 ARHGEF2 ARL8A ASAH1 ATP6V1B2 ATRN ATXN7L3 BCL3 C1QA C1QC C2
C3AR1 CAPG CAPZB CCR1 CCR5 CCRL2 CD14 CD163 CD4 CD68 CD81 CD84 CEBPB CH507-9B2.1 CHMP4B CLCN7 CMKLR1 CREG1 CSF1R CTSA CTSB CTSD CTSH CTSL CTSZ
CXCL16 CYBB CYP27A1 DPP7 DRAM1 EHD1 EMILIN2 ENG FAM20C FCGRT FERMT3 FLVCR2 FPR3 FTL FUCA1 FURIN GAA GAK GM2A GNAI2 GNS GPR84 GRINA GRN HEXB
HMOX1 ICAM1 IER3 IFI30 IFNGR2 IGF2R IL13RA1 INF2 ISY1-RAB43 KHNYN KIAA0930 LACTB LAMP1 LASP1 LGALS9 LGMN LHFPL2 LILRB2 LILRB4 LRP1 MAN2B1 MAPKAPK2 METRNL MGAT1 MINK1
MMP14 MMP19 MMP9 MOB3C MSC MVP MYO9B NAGLU NFKB2 NINJ1 NPC2 NPL NR1H3 NUCB1 OGFR OSCAR OSGIN1 PACSIN2 PFKFB3 PI4K2A PIK3R5 PILRA PKD2L1 PLA2G7 PLAUR
PLD3 PLEKHM2 PLEKHO1 PLEKHO2 PLXND1 PNPLA6 PPARD PRKCD PSAP PXDC1 RAB20 RAB35 RAB5C RAB7B RAPGEF1 RASSF4 RELB RNASE1 RNF19B RNH1 RP11-295K3.1 SBNO2 SDF4 SELENOP SEPTIN9
SIGLEC1 SIGLEC9 SIRPA SLAMF8 SLC15A3 SLC36A1 SLC38A10 SLC43A2 SLC49A3 SLC66A2 SLC7A7 SLCO2B1 SNX9 SPHK1 SPSB1 SQOR SQSTM1 SRC STAB1 STK40 TAOK2 TBC1D2B TCIRG1 TFE3 TGFB1
TGOLN2 TICAM1 TLN1 TMBIM1 TMEM127 TNFRSF14 TNFRSF1B TNIP1 TNS3 TOLLIP TOM1 TPCN1 TPP1 TREM2 TSPAN4 TYMP UNC93B1 USF2 VSIG4 WBP2 WDR1 WDR81 ZC3H12A ZDHHC5 ZSWIM8

Gene set: Beta-galactosidase-1 deficiency
